Compound: BROMOCRIPTINE MESYLATE
Species: Homo sapiens
Database: DSigDB
Evidence: PubChem bioassay activity

Targets (7):
- ESR1 (estrogen receptor 1): Potency 9.3155 uM; Ratio Potency (uM) 11.286 uM
- PPARG (peroxisome proliferator activated receptor gamma)
- AR (androgen receptor): Ratio Potency (uM) 9.67997 uM; Potency 14.7641 uM; AR Potency (uM) 20.6786 uM
- ABCB1 (ATP binding cassette subfamily B member 1)
- NFE2L2 (NFE2 like bZIP transcription factor 2): Potency 4.1259 uM; Ratio Potency (uM) 5.82801 uM
- NR1H4 (nuclear receptor subfamily 1 group H member 4)
- CYP19A1 (cytochrome P450 family 19 subfamily A member 1)
